# altered histone H3 acetyltransferase substrate specificity

Organism: Schizosaccharomyces pombe
Source: PomBase single-locus phenotype annotations

A molecular function phenotype in which the substrate specificity of a gene product that executes histone H3 acetyltransferase activity is altered. For example, preference for modified (e.g. methylated) H3 molecules may be enhanced or diminished.

Genes whose perturbation gives this phenotype (1):
- sgf29 (SAGA complex subunit Sgf29): sgf29-T202A,Y205V (amino_acid_mutation, Not assayed or wild type, gel electrophoresis) PMID:26401015; sgf29deltaTudor (partial_amino_acid_deletion, Not assayed or wild type, gel electrophoresis) PMID:26401015

Identifier: FYPO:0006450
Synonyms: altered H3 histone acetyltransferase substrate specificity
Parent terms: is a altered substrate specificity; is a abnormal histone acetyltransferase activity
